increased RNA level during mitosis
Schizosaccharomyces pombe, PomBase single-locus phenotype annotations

A cell phenotype observed in the vegetative growth phase of the life cycle in which the amount of RNA measured in a cell during mitosis is higher than normal. Total RNA or a specific RNA may be affected.

Identifier: FYPO:0006542
Synonyms: increased RNA level during mitosis during vegetative growth; increased transcript level during mitosis
Parent terms: is a increased RNA level during vegetative growth

Genes whose perturbation gives this phenotype (1):
- tor2 (TORC1 serine/threonine protein kinase Tor2): tor2-ts6 (amino_acid_mutation, Not assayed or wild type, Chromatin immunoprecipitation experiment) PMID:33574613
